glucose metabolism disease
Mus musculus, Alliance of Genome Resources disease annotations

A carbohydrate metabolic disorder that is characterized by blood glucose levels which cannot be maintained within the normal range.

Identifier: DOID:4194
Synonyms: disorder of glucose metabolism; glucose metabolic disorder; glucose metabolic disorders; glucose metabolism disorder; glucose metabolism disorders
Parent terms: is a carbohydrate metabolic disorder
Child terms with annotated genes: triosephosphate isomerase deficiency (1); glucose transporter type 1 deficiency syndrome (1); Fanconi-Bickel syndrome (1); glucose-galactose malabsorption (1); phosphoglycerate kinase 1 deficiency (1); prediabetes syndrome (16); hyperinsulinism (221); hyperglycemia (75); Glycosuria (3); diabetes mellitus (1092); hypoglycemia (30)
Further genes annotated only to more specific terms: 1164
Evidence codes: IEA electronic annotation; TAS traceable author statement

Associated genes (35):
- Dgka (diacylglycerol kinase, alpha): implicated via orthology, IEA based on Dgk (Dme)
- Dgkb (diacylglycerol kinase, beta): implicated via orthology, IEA based on Dgk (Dme)
- Dgkg (diacylglycerol kinase, gamma): implicated via orthology, IEA based on Dgk (Dme)
- Dio2 (deiodinase, iodothyronine, type II): implicated via orthology, IEA based on dio2 (Dre)
- Eif2s3x (eukaryotic translation initiation factor 2, subunit 3, structural gene X-linked): implicated via orthology, IEA based on GCD11 (Sce)
- Eif2s3y (eukaryotic translation initiation factor 2, subunit 3, structural gene Y-linked): implicated via orthology, IEA based on GCD11 (Sce)
- Fmr1 (fragile X messenger ribonucleoprotein 1): implicated via orthology, IEA based on Fmr1 (Dme)
- Fxr1 (FMR1 autosomal homolog 1): implicated via orthology, IEA based on Fmr1 (Dme)
- Fxr2 (FMR1 autosomal homolog 2): implicated via orthology, IEA based on Fmr1 (Dme)
- Gck (glucokinase): implicated via orthology, IEA based on Hex-A (Dme), Hex-C (Dme)
- Hk1 (hexokinase 1): implicated via orthology, IEA based on Hex-C (Dme)
- Hk2 (hexokinase 2): implicated via orthology, IEA based on Hex-C (Dme)
- Hk3 (hexokinase 3): implicated via orthology, IEA based on Hex-C (Dme)
- Hkdc1 (hexokinase domain containing 1): implicated via orthology, IEA based on Hex-C (Dme)
- Igf1r (insulin-like growth factor I receptor): implicated via orthology, IEA based on InR (Dme)
- Insr (insulin receptor): implicated via orthology, IEA based on InR (Dme)
- Insrr (insulin receptor-related receptor): implicated via orthology, IEA based on InR (Dme)
- Irs1 (insulin receptor substrate 1): implicated via orthology, IEA based on chico (Dme)
- Irs2 (insulin receptor substrate 2): implicated via orthology, IEA based on chico (Dme)
- Irs3 (insulin receptor substrate 3): implicated via orthology, IEA based on chico (Dme)
- Irs4 (insulin receptor substrate 4): implicated via orthology, IEA based on chico (Dme)
- Kcnh6 (potassium voltage-gated channel, subfamily H (eag-related), member 6): implicated, TAS (Kcnh6<em1Jkya>) PMID:30590050; TAS (Kcnh6<em2Jkya>) PMID:30590050
- Pik3cb (phosphatidylinositol-4,5-bisphosphate 3-kinase catalytic subunit beta): implicated via orthology, IEA based on Pi3K92E (Dme)
- Pik3cd (phosphatidylinositol-4,5-bisphosphate 3-kinase catalytic subunit delta): implicated via orthology, IEA based on Pi3K92E (Dme)
- Rps6kb1 (ribosomal protein S6 kinase B1): implicated via orthology, IEA based on S6k (Dme)
- Rps6kb2 (ribosomal protein S6 kinase B2): implicated via orthology, IEA based on S6k (Dme)
- Tlr1 (toll-like receptor 1): implicated via orthology, IEA based on Tl (Dme)
- Tlr2 (toll-like receptor 2): implicated via orthology, IEA based on Tl (Dme)
- Tlr4 (toll-like receptor 4): implicated via orthology, IEA based on Tl (Dme)
- Tlr6 (toll-like receptor 6): implicated via orthology, IEA based on Tl (Dme)
- Trib1 (tribbles pseudokinase 1): implicated via orthology, IEA based on trbl (Dme)
- Trib2 (tribbles pseudokinase 2): implicated via orthology, IEA based on trbl (Dme)
- Trib3 (tribbles pseudokinase 3): implicated via orthology, IEA based on trbl (Dme)
- Trmt10a (tRNA methyltransferase 10A): implicated via orthology, IEA based on TRM10 (Sce)
- Ucp3 (uncoupling protein 3 (mitochondrial, proton carrier)): implicated via orthology, IEA based on UCP3 (Hsa)
